# HT-1080

Organism: Homo sapiens
Source: Harmonizome dataset GDSC Cell Line Gene Expression Profiles
Set type: cell line
Association: gene-cell line associations by differential expression of gene across cell lines
Measurement: gene expression by microarray

High expression (114):
TMEM115, HIF1AN, STUB1, TOR1AIP2, GALE, ABCB9, MPG, WDR5B, POLR2H, TNS2, PAEP, HSPBAP1, UCN, LYPLA2, TNFRSF10B, ARPC4, COL13A1, CTAG2, SEC61A1, AP2S1, ALLC, HSD11B1, LRP10, ORAI3, IGF2R,
XPC, VPS39, SEMA6B, BMP1, ECE1, TEX10, TMEM53, PRKCSH, TAF10, MSRA, KPNA1, TSG101, ADGRL4, PHLDB1, MAPK12, DHRS2, PAPPA2, NCDN, ITGB5, ITGA10, TIE1, CFAP45, HTN1, AEN, LTBP3,
PDCD11, GABARAP, ZNF446, GFPT2, PLAUR, TCN2, TICAM1, WDR45, SFXN3, MRPL28, NPC1, SPHK1, CDC42EP2, UBL5, XKR8, NCSTN, PLK3, TGFB1, TADA3, NOC2L, MOCS1, ACTL8, MAN2C1, M6PR, MTNR1B,
SSX3, CTNS, SYDE1, ZSWIM8, ZBTB7A, FARSA, C3AR1, FUZ, PNPLA2, FHL3, ARFIP1, ARFIP2, CHPF, RNF31, RNMT, ADAM17, ATP13A1, PPP4C, VGLL4, CMTM6, MAT1A, AP2M1, GANAB, CHMP7, HCFC1R1,
CAP1, CCDC25, SGSH, WDR18, TUBA3C, PKN1, EXOC3, POLR1D, DALRD3, CEP164, POLL, ZNF580, AHSA1, TAX1BP3

Low expression (79):
MID1IP1 LMAN2L MACO1 MYB HMGN1 REL ACADSB GSR NAA16 PARP2 PLA2G1B MED12 L2HGDH CTSC MYD88 ASF1A WDR47 GTF2I HADH NUP85 HAB1 IRF4 ZNF44 MICB METTL16
CRELD1 APOLD1 CBFA2T3 HAT1 TTTY2 MRPS15 MARCKS DNASE2 GFOD3P GPR21 TCFL5 BTN2A3P OFD1 MYL4 QRSL1 TIA1 DNA2 PPWD1 IFT22 SLCO1B1 CDKN1B PAX2 C1QTNF3 HSPB1 TAF4B
SRSF7 TAS2R10 MAPT RANBP1 GALNT3 LIAS CCR7 USP2 FNTB HNRNPH1 POLR3G VAMP5 H2BC10 RALGPS1 MAP6D1 TSN L3MBTL1 NPEPL1 DLEU2 ADAMTSL4 NCAPH ABHD3 ACF DUSP6 CSE1L
DCAKD SCUBE3 TRIM15 GPN3
